# D-amino acid catabolic process

Organism: Drosophila melanogaster
Source: Gene Ontology annotations
Aspect: biological process
Evidence codes: IBA biological aspect of ancestor; IEA electronic annotation; ISS sequence or structural similarity

The chemical reactions and pathways resulting in the breakdown of D-amino acids, the D-enantiomers of amino acids.

Genes annotated directly (2):
- Daao1 (D-amino acid oxidase 1): involved in, IEA; ISS; IBA
- Daao2 (D-amino acid oxidase 2): involved in, IEA; ISS; IBA

Identifier: GO:0019478
Synonyms: D-amino acid breakdown; D-amino acid catabolism; D-amino acid degradation
Parent terms: is a amino acid catabolic process; is a non-proteinogenic amino acid catabolic process
Child terms with annotated genes: D-serine catabolic process (2)
